17409455-TableS2
Homo sapiens, Harmonizome dataset GeneSigDB Published Gene Signatures

Study: PMID:17409455
Link: http://genesigdb.org/genesigdb/signaturedetail.jsp?signatureId=17409455-TableS2
Set type: PubMedID
Association: gene-PubMedID associations by PubMedID of publication reporting gene signature
Measurement: association by data aggregation

Genes (94):
- PGF (placental growth factor)
- SLIRP (SRA stem-loop interacting RNA binding protein)
- ANLN (anillin, actin binding protein)
- HAUS2 (HAUS augmin like complex subunit 2)
- TRMT5 (tRNA methyltransferase 5)
- TANC2 (tetratricopeptide repeat, ankyrin repeat and coiled-coil containing 2)
- ANKRD9 (ankyrin repeat domain 9)
- COL4A5 (collagen type IV alpha 5 chain)
- ANGPTL4 (angiopoietin like 4)
- GSS (glutathione synthetase)
- TPD52L2 (TPD52 like 2)
- LDLR (low density lipoprotein receptor)
- AK4P3 (adenylate kinase 4 pseudogene 3)
- PVR (PVR cell adhesion molecule)
- SLC2A1 (solute carrier family 2 member 1)
- CDCA4 (cell division cycle associated 4)
- TIMM23 (translocase of inner mitochondrial membrane 23)
- PSMB7 (proteasome 20S subunit beta 7)
- HOMER1 (homer scaffold protein 1)
- S100A3 (S100 calcium binding protein A3)
- CLMB (calcimembrin)
- ADORA2B (adenosine A2b receptor)
- ECE2 (endothelin converting enzyme 2)
- SNX24 (sorting nexin 24)
- NTMT1 (N-terminal Xaa-Pro-Lys N-methyltransferase 1)
- TPI1 (triosephosphate isomerase 1)
- RUVBL2 (RuvB like AAA ATPase 2)
- PYGL (glycogen phosphorylase L)
- PFKFB4 (6-phosphofructo-2-kinase/fructose-2,6-biphosphatase 4)
- ALDOA (aldolase, fructose-bisphosphate A)
- XPO5 (exportin 5)
- LDHA (lactate dehydrogenase A)
- CNIH4 (cornichon family member 4)
- PPP4R1 (protein phosphatase 4 regulatory subunit 1)
- MRPS17 (mitochondrial ribosomal protein S17)
- RAN (RAN, member RAS oncogene family)
- TEAD4 (TEA domain transcription factor 4)
- METTL22 (methyltransferase 22, Kin17 lysine)
- PPARD (peroxisome proliferator activated receptor delta)
- HILPDA (hypoxia inducible lipid droplet associated)
- PAWR (pro-apoptotic WT1 regulator)
- COXFA4L2 (cytochrome c oxidase hypoxia associated subunit FA4L2)
- PTGFRN (prostaglandin F2 receptor inhibitor)
- GMFB (glia maturation factor beta)
- PLEKHG3 (pleckstrin homology and RhoGEF domain containing G3)
- MNAT1 (MNAT1 component of CDK activating kinase)
- VAPB (VAMP associated protein B and C)
- TNS4 (tensin 4)
- SLC16A1 (solute carrier family 16 member 1)
- ANKRD37 (ankyrin repeat domain 37)
- TUBB4B (tubulin beta 4B class IVb)
- VEZT (vezatin, adherens junctions transmembrane protein)
- S100A10 (S100 calcium binding protein A10)
- CDC50B (cell division cycle 50 P4-ATPase accessory subunit B)
- MRGBP (MRG domain binding protein)
- CXCL8 (C-X-C motif chemokine ligand 8)
- GPN3 (GPN-loop GTPase 3)
- PEDS1 (plasmanylethanolamine desaturase 1)
- RNPS1 (RNA binding protein with serine rich domain 1)
- PGAM4 (phosphoglycerate mutase family member 4)
- RHOC (ras homolog family member C)
- AK4 (adenylate kinase 4)
- PDZD11 (PDZ domain containing 11)
- BCAR1 (BCAR1 scaffold protein, Cas family member)
- KCTD11 (potassium channel tetramerization domain containing 11)
- HES2 (hes family bHLH transcription factor 2)
- CORO1C (coronin 1C)
- MIF (macrophage migration inhibitory factor)
- TMTC3 (transmembrane O-mannosyltransferase targeting cadherins 3)
- PLAU (plasminogen activator, urokinase)
- PSMD2 (proteasome 26S subunit ubiquitin receptor, non-ATPase 2)
- JUP (junction plakoglobin)
- VEGFA (vascular endothelial growth factor A)
- PSMA7 (proteasome 20S subunit alpha 7)
- P4HA1 (prolyl 4-hydroxylase subunit alpha 1)
- NUDT15 (nudix hydrolase 15)
- IGF2BP2 (insulin like growth factor 2 mRNA binding protein 2)
- B4GALT2 (beta-1,4-galactosyltransferase 2)
- NDRG1 (N-myc downstream regulated 1)
- EIF2S1 (eukaryotic translation initiation factor 2 subunit alpha)
- CA9 (carbonic anhydrase 9)
- DPM2 (dolichyl-phosphate mannosyltransferase subunit 2, regulatory)
- CA12 (carbonic anhydrase 12)
- SLCO1B3 (solute carrier organic anion transporter family member 1B3)
- RNF24 (ring finger protein 24)
- MTX1 (metaxin 1)
- MRPL14 (mitochondrial ribosomal protein L14)
- TPBG (trophoblast glycoprotein)
- BMS1 (BMS1 ribosome biogenesis factor)
- SLC6A8 (solute carrier family 6 member 8)
- PGK1 (phosphoglycerate kinase 1)
- TFAP2C (transcription factor AP-2 gamma)
- NME1-NME2 (NME1-NME2 readthrough)
- BNIP3 (BCL2 interacting protein 3)
